# ribonucleoprotein granule

Organism: Homo sapiens
Source: Harmonizome dataset COMPARTMENTS Curated Protein Localization Evidence Scores
Set type: cellular component
Association: protein-cellular component associations by integrating evidence from manual literature curation
Measurement: association by literature curation

A non-membranous macromolecular complex containing proteins and translationally silenced mRNAs. RNA granules contain proteins that control the localization, stability, and translation of their RNA cargo. Different types of RNA granules (RGs) exist, depending on the cell type and cellular conditions. (Gene Ontology, GO_0035770)

Genes (94):
- BTBD1 (BTB domain containing 1)
- MBNL1 (muscleblind like splicing regulator 1)
- AJUBA (ajuba LIM protein)
- MOV10 (Mov10 RNA helicase)
- ATXN2L (ataxin 2 like)
- WTIP (WT1 interacting protein)
- ATXN2 (ataxin 2)
- SQSTM1 (sequestosome 1)
- RBM4 (RNA binding motif protein 4)
- TDRD7 (tudor domain containing 7)
- PNRC2 (proline rich nuclear receptor coactivator 2)
- DCP1A (decapping mRNA 1A)
- LIMD1 (LIM domain containing 1)
- LARP4B (La ribonucleoprotein 4B)
- LSM14A (LSM14A mRNA processing body assembly factor)
- DIS3L2 (DIS3 like 3'-5' exoribonuclease 2)
- EIF4E (eukaryotic translation initiation factor 4E)
- TIA1 (TIA1 cytotoxic granule associated RNA binding protein)
- PAN2 (poly(A) specific ribonuclease subunit PAN2)
- APOBEC3F (apolipoprotein B mRNA editing enzyme catalytic subunit 3F)
- APOBEC3G (apolipoprotein B mRNA editing enzyme catalytic subunit 3G)
- APOBEC3D (apolipoprotein B mRNA editing enzyme catalytic subunit 3D)
- APOBEC3H (apolipoprotein B mRNA editing enzyme catalytic subunit 3H)
- TOP1 (DNA topoisomerase I)
- DDX3X (DEAD-box helicase 3 X-linked)
- PABPC4 (poly(A) binding protein cytoplasmic 4)
- PABPC1 (poly(A) binding protein cytoplasmic 1)
- CNOT1 (CCR4-NOT transcription complex subunit 1)
- BTBD2 (BTB domain containing 2)
- ZFP36 (ZFP36 zinc finger CCCH-type)
- IGF2BP1 (insulin like growth factor 2 mRNA binding protein 1)
- UPF1 (UPF1 RNA helicase and ATPase)
- YBX1 (Y-box binding protein 1)
- AGO2 (argonaute RISC catalytic component 2)
- DDX1 (DEAD-box helicase 1)
- YTHDF2 (YTH N6-methyladenosine RNA binding protein F2)
- LIN28A (lin-28 RNA binding posttranscriptional regulator A)
- TRIM21 (tripartite motif containing 21)
- TNRC6A (trinucleotide repeat containing adaptor 6A)
- ZNF66 (zinc finger protein 66)
- TRIM5 (tripartite motif containing 5)
- DDX6 (DEAD-box helicase 6)
- EDC4 (enhancer of mRNA decapping 4)
- PATL1 (PAT1 homolog 1, processing body mRNA decay factor)
- DCP2 (decapping mRNA 2)
- CAPRIN1 (cell cycle associated protein 1)
- GRB7 (growth factor receptor bound protein 7)
- ASZ1 (ankyrin repeat, SAM and basic leucine zipper domain containing 1)
- PSMA6 (proteasome 20S subunit alpha 6)
- CNOT3 (CCR4-NOT transcription complex subunit 3)
- BMAL1 (basic helix-loop-helix ARNT like 1)
- CNOT7 (CCR4-NOT transcription complex subunit 7)
- PIWIL4 (piwi like RNA-mediated gene silencing 4)
- PIWIL2 (piwi like RNA-mediated gene silencing 2)
- CLOCK (clock circadian regulator)
- CARHSP1 (calcium regulated heat stable protein 1)
- DDX25 (DEAD-box helicase 25)
- PIWIL1 (piwi like RNA-mediated gene silencing 1)
- NANOS2 (nanos C2HC-type zinc finger 2)
- NANOS3 (nanos C2HC-type zinc finger 3)
- TDRD5 (tudor domain containing 5)
- TDRD6 (tudor domain containing 6)
- PUM2 (pumilio RNA binding family member 2)
- TDRD1 (tudor domain containing 1)
- TDRD9 (tudor domain containing 9)
- TDRKH (tudor and KH domain containing)
- PSMA2 (proteasome 20S subunit alpha 2)
- PSMA4 (proteasome 20S subunit alpha 4)
- CNOT9 (CCR4-NOT transcription complex subunit 9)
- EIF2S1 (eukaryotic translation initiation factor 2 subunit alpha)
- OGFOD1 (2-oxoglutarate and iron dependent oxygenase domain containing 1)
- CIRBP (cold inducible RNA binding protein)
- TRIM71 (tripartite motif containing 71)
- HENMT1 (HEN methyltransferase 1)
- MAEL (maelstrom spermatogenic transposon silencer)
- DDX4 (DEAD-box helicase 4)
- TIAL1 (TIA1 cytotoxic granule associated RNA binding protein like 1)
- PSMC3 (proteasome 26S subunit, ATPase 3)
- PSMC2 (proteasome 26S subunit, ATPase 2)
- POLR2G (RNA polymerase II subunit G)
- STAU1 (staufen double-stranded RNA binding protein 1)
- RC3H1 (ring finger and CCCH-type domains 1)
- UHMK1 (U2AF homology motif kinase 1)
- POLR2D (RNA polymerase II subunit D)
- PATL2 (PAT1 homolog 2)
- G3BP1 (G3BP stress granule assembly factor 1)
- AGO1 (argonaute RISC component 1)
- KHSRP (KH-type splicing regulatory protein)
- PAN3 (poly(A) specific ribonuclease subunit PAN3)
- FMR1 (fragile X messenger ribonucleoprotein 1)
- AGO4 (argonaute RISC component 4)
- NOCT (nocturnin)
- PQBP1 (polyglutamine binding protein 1)
- XRN1 (5'-3' exoribonuclease 1)
